Gene set: KLF11 human tf ARCHS4 coexpression
Species: Homo sapiens
Database: Enrichr library ARCHS4 TFs Coexp
Set type: genes whose expression correlates most with the named gene across public RNA-seq samples
Resource: http://amp.pharm.mssm.edu/archs4

Genes (299):
AC104057.1, AC130709.1, ACCSL, ACTL8, ACVR1B, ADAD1, AK4P3, AKTIP, AL590762.7, AMBRA1, ANHX, ANKRD26P1, ARB2BP, ASTL, ATMIN, ATXN1L, AURKC, BCL2L10, BEND4, BMP15, BMP6, BNC1, BOD1, BPIFA2, BRAP,
BRD2, BRDT, BRPF1, BRPF3, BTG4, BX842568.2, C11orf40, C20orf141, C5orf47, CCDC117, CCDC15, CCDC188, CCDC57, CCNB3, CCNY, CD1D, CDC14B, CDYL2, CERT1, CFAP58, CH507-42P11.2, CH507-42P11.8, CNNM3, CSRNP1, DAZL,
DCAF12L1, DCAF4L2, DDX4, DDX43, DMRTB1, DNMT1, DOP1A, DPPA2, DPPA3, DPPA3P2, DPPA5, DRICH1, DYRK1A, EBLN1, EIF4E1B, EPB41L5, ETNK2, ETV3, EZHIP, FAM13A, FAM162B, FAM220A, FAM222B, FCN1, FKBP6,
FOSB, FOSL2, FOXR1, FUT4, GAB2, GARIN3, GDF9, GEMIN5, GIP, GNA13, GOLGA2P6, GOLGA8O, GPBP1L1, GPHA2, GPR156, GPR39, GTF2A1L, GTF2IP20, GTF2IP4, GYG1, GZF1, H1-1, H1-7, H1-8, H1-9P,
HDGFL1, HENMT1, HERC5, HOMER2P1, HORMAD1, HSF2BP, HSF5, HSPA1L, IGSF5, IRF2BP2, KCNV2, KDM1B, KDM3A, KDM5D, KDM7A, KHDC3L, KIT, KLF4, KLHL15, KLHL18, KPNA7, LNX2, LOXHD1, LUZP4, MADD,
MAEL, MAFB, MAGEB2, MARCHF8, MCL1, MED20, MEX3C, MFF, MICAL2, MINDY4, MKRN6P, MORC1, MOS, MROH5, MS4A6A, MTMR3, MYLIP, NAA11, NAA30, NCAPD2P1, NLRP13, NLRP4, NLRP5, NLRP9, NOC2LP2,
OCA2, OCRL, OOEP, OOSP1, OOSP2, OR8G5, OTUD1, OTUD4, PABPN1L, PADI6, PCP4L1, PDE8B, PER1, PHF1, PHF13, PHF8, PIP4P1, PIWIL1, PIWIL2, PIWIL4, PNLDC1, PPP1R15B, PPP1R2B, PPRC1, PPTC7,
PROSER1, PRSS58, PSMA8, PSMG2, PSORS1C2, PTPN12, RAB6D, RBM46, RBMY1A1, RCOR1, REC114, RELT, RGPD6, RNF17, RNF34, RNF38, RNPEP, RP1-253B10.1, RP11-1137G4.4, RP11-1217F2.22, RP11-219G10.1, RP11-294C11.11, RP11-347H15.5, RP11-384K6.6, RP11-457D20.2,
RP11-483E23.2, RP11-566K19.5, RP11-613H2.1, RP11-638I8.1, RP11-723O4.6, RP11-797H7.1, RP11-90H3.2, RP3-454G6.2, RPL39P26, RPS7P13, SAP130, SAXO1, SESN2, SETD1B, SFMBT1, SH3BP5, SLC25A31, SLC29A3, SLC38A8, SLC66A3, SLC6A5, SMKR1, SOHLH2, SOX15, SOX30,
SPATA2, SPATA22, SPATA31C2, SPDYC, SPESP1, SPMIP4, SPMIP9, STK10, STK31, STX11, SUMO1P1, SUPT20HL2, TAF4B, TAMALIN, TASL, TBC1D1, TBPL2, TCL1A, TDRD6, TDRD7, TECTA, TENT4A, TENT5B, TESK1, TET3,
TFDP3, TIAM2, TKTL1, TMEM167B, TMTC4, TPRXL, TPT1, TPTE, TRIM42, TRIM60, TRIM77, TSG101, TSKS, TSPY2, TSPYL6, TUBB7P, TUBB8, TUBB8B, TUBB8P10, TUBB8P7, TUBB8P8, TUBB8P9, TUBBP5, UBAP1, UBE2I,
UBE2Q2, UNKL, USP2, USP36, VN1R87P, WDR87, WEE2, YPEL2, YY2, ZAR1, ZAR1L, ZBTB43, ZCCHC2, ZMYND15, ZNF473, ZNF513, ZNF560, ZNF676, ZNF840P, ZP1, ZP2, ZP3, ZP4, ZSWIM2
